Disease: Myopia 28
Species: Rattus norvegicus
Database: Rat Genome Database disease ontology annotations
Description: Early-onset high myopia in the first decade of life. Caused by homozygous or compound heterozygous mutation in the LOXL3 gene on chromosome 2p13.
Identifier: DOID:9004584
Synonyms: myopia 28, autosomal recessive; MYP28
Parent terms: is a myopia
Evidence codes: ISO sequence orthology

Genes annotated directly (1):
- Loxl3 (lysyl oxidase-like 3): ISO from OMIM; ISO from ClinVar PMID:25741868
